Transcription factor: MSANTD3 (Myb/SANT DNA binding domain containing 3)
Species: Homo sapiens
Database: ChEA3 tissue library, retina
Content: genes co-expressed with the factor in samples of this tissue

Co-expressed genes (300):
RRAS2, RAI14, BCL10, AC093616.4, EXT1, MAP7D3, EDEM1, ASAP1, ZDHHC7, CAPN2, AJUBA, BAX, TMEM43, ATP8B2, FRMD6, TNFRSF10B, CAPZA1, SNX7, CLCF1, DLC1, AC108463.2, PPP1R18, REXO2, TUFT1, PABPC1,
ARHGEF10, PALM2AKAP2, PAWR, ACTR3, FLNA, LOXL2, FAS, MYH9, UGCG, DSG2, CTTN, TRIM5, GCSAM, GSDME, DCBLD2, ACTN1, VASP, TGOLN2, PABPC4, GNG12, CAP1, ULBP3, ELK3, IKBIP, RNPEP,
AIDA, FHL3, SLC25A43, EPHA2, NECAP2, ESYT1, MICAL2, HDAC7, SH3BP4, CCN1, MPZL1, ITGA3, MYO1C, CPOX, TEAD1, HTR7P1, PXDC1, ANO10, ILK, SSH1, GNA12, PARP4, TCF3, TMEM87B, CORO1C,
ANO6, STEAP3, CDKN1A, IGF2R, ITGB1, ARF6, CDV3, MGAT4B, PLK2, ZYX, LAMP1, LUZP1, PFN1, TRIM14, PPP1R13L, UHMK1, NDST1, FAM114A1, COTL1, BMAL2, TMEM217, TEP1, ACO1, TICAM1, ARPC2,
MYL12A, NR2F2, ADAM9, FAM86DP, S100A3, PROCR, RRAS, TUBB6, FAM120A, TAX1BP3, ANKRD13A, PLCB3, SUCLG2, SMURF2, LGALS2, TPM4, PLIN3, SERPINB8, SNX9, NIBAN2, VRK2, C3orf52, ATL3, FNDC3B, MAFG,
LAMC1, PADI1, IRAK1, LATS2, KRT80, ACTB, CLIC1, CYTH3, PDGFC, SLC16A13, OSBPL3, WASF2, IL12A, KRT18, AXL, PIK3CD, TGIF1, CD44, GLIPR2, LRRFIP1, TBC1D2, CCDC9B, UBE2J2, BDNF, TLN1,
INSYN2B, LRRC8E, SYPL1, UBASH3B, ISG15, RPE, PDLIM1P4, LIF, SEC24D, MYOF, CATSPER1, EMP3, TOR1B, AC093724.2, TPCN1, CDC42SE1, PAPSS2, EHD2, LOX, VPS4B, FKBP1A, ACTR2, NAA50, THOC6, FLII,
RAC1, ELF4, DAPK3, NDE1, SZRD1, RHOA, AC093162.5, GNPNAT1, S100A6, GBP3, PCYT1A, SYNJ2, CAVIN1, BATF3, TMED6, KRT86, CHRAC1, POFUT1, RAP2B, RP11-686D22.7, C12orf75, UAP1, EVA1A, LRRC42, MSN,
FHOD1, GATA6, TAGLN2, EIF5A, CDK2AP1, EHD1, AHNAK, GLIPR1, NUTF2, ZC3HAV1, PLEKHN1, TOR4A, FDXR, HIC1, RGL3, ZNF217, SRGAP2D, RP11-745A24.1, PDLIM7, EIF2AK4, LGALS1, TNFRSF12A, PRICKLE4, LIMS1, ULBP2,
NIP7, SLC35D2, DIAPH3, KCTD9, ACTN4, WASHC5, PPRC1, VCL, RPL18AP7, KRT87P, ALCAM, TRAM2, EIF3I, IKBKE, NAP1L4P1, EIF2S2, PHF13, ATIC, SEPTIN10, SH2D4A, AMMECR1L, TRIM32, TWF2, PLEKHM2, GANAB,
ZNF703, RP11-33O4.2, GNPTAB, ATP8B1, EPG5, MEX3D, TMEM44, PHLDB2, PPP1R15A, KPNB1, TGFBRAP1, CALU, PHLDB1, SH3RF2, MED10, FHL2, SPDL1, CRIM1, NEXN, DOCK5, UGDH, SF3B4, PIEZO1, QSOX1, SHC1,
IPO8, S100A10, ATP13A3, SNX24, GLTP, RCC1, PHLDA2, CYFIP1, MYL12B, KIF7, SRPX, IQGAP1, RPSAP52, DGKZ, PPM1F, TRIO, RHOC, CNN2, TPM1, TPD52L2, ARHGAP17, C17orf67, RSU1, UCN2, TGFB1I1
